Organism: Rattus norvegicus
Source: miEAA, GO Annotations indirect mature

microRNAs (2):
- rno-miR-125b-5p
- rno-miR-200a-3p

microRNA set: negative regulation of alkaline phosphatase activity (GO:0010693)
